Partial corpus callosum agenesis-cerebellar vermis hypoplasia with posterior fossa cysts syndrome ORPHA:401959
Homo sapiens, Enrichr library Orphanet Augmented 2021

Set type: genes associated with a disease
Resource: http://www.orphadata.org/

Genes (101):
- AC112229
- ADGRF4 (adhesion G protein-coupled receptor F4)
- AGR2 (anterior gradient 2, protein disulphide isomerase family member)
- AKR1B10 (aldo-keto reductase family 1 member B10)
- ALDH3A1 (aldehyde dehydrogenase 3 family member A1)
- AP1M2 (adaptor related protein complex 1 subunit mu 2)
- ARHGEF16 (Rho guanine nucleotide exchange factor 16)
- ARL14 (ARF like GTPase 14)
- B3GNT3 (UDP-GlcNAc:betaGal beta-1,3-N-acetylglucosaminyltransferase 3)
- BAIAP2L1 (BAR/IMD domain containing adaptor protein 2 like 1)
- BTC (betacellulin)
- C19orf33 (chromosome 19 open reading frame 33)
- C1orf116 (chromosome 1 open reading frame 116)
- CAPN8 (calpain 8)
- CBLC (Cbl proto-oncogene C)
- CEACAM5 (CEA cell adhesion molecule 5)
- CEACAM6 (CEA cell adhesion molecule 6)
- CHMP4C (charged multivesicular body protein 4C)
- CLDN1 (claudin 1)
- CLDN4 (claudin 4)
- CLDN7 (claudin 7)
- CRB3 (crumbs cell polarity complex component 3)
- CXCL17 (C-X-C motif chemokine ligand 17)
- EHF (ETS homologous factor)
- ELF3 (E74 like ETS transcription factor 3)
- EPS8L2 (EPS8 signaling adaptor L2)
- ESRP2 (epithelial splicing regulatory protein 2)
- EVPL (envoplakin)
- FGFBP1 (fibroblast growth factor binding protein 1)
- FOXA1 (forkhead box A1)
- FOXQ1 (forkhead box Q1)
- FUT3 (fucosyltransferase 3 (Lewis blood group))
- FXYD3 (FXYD domain containing ion transport regulator 3)
- GJB3 (gap junction protein beta 3)
- GJB4 (gap junction protein beta 4)
- GPR39 (G protein-coupled receptor 39)
- GPRC5A (G protein-coupled receptor class C group 5 member A)
- GPX2 (glutathione peroxidase 2)
- GRB7 (growth factor receptor bound protein 7)
- IL22RA1 (interleukin 22 receptor subunit alpha 1)
- ITGA2 (integrin subunit alpha 2)
- ITGB4 (integrin subunit beta 4)
- ITGB6 (integrin subunit beta 6)
- KLF5 (KLF transcription factor 5)
- KPNA7 (karyopherin subunit alpha 7)
- KRT15 (keratin 15)
- KRT16 (keratin 16)
- KRT18 (keratin 18)
- KRT19 (keratin 19)
- KRT4 (keratin 4)
- KRT6A (keratin 6A)
- KRT7 (keratin 7)
- KRT8 (keratin 8)
- KRT80 (keratin 80)
- KRT87P (keratin 87, pseudogene)
- LAD1 (ladinin 1)
- LAMA3 (laminin subunit alpha 3)
- LAMB3 (laminin subunit beta 3)
- LAMC2 (laminin subunit gamma 2)
- LCN2 (lipocalin 2)
- LIPH (lipase H)
- MAL2 (mal, T cell differentiation protein 2)
- MISP (mitotic spindle positioning)
- MSLN (mesothelin)
- MSMB (microseminoprotein beta)
- MST1R (macrophage stimulating 1 receptor)
- MUC5AC (mucin 5AC, oligomeric mucus/gel-forming)
- NECTIN4 (nectin cell adhesion molecule 4)
- OVOL2 (ovo like zinc finger 2)
- PADI1 (peptidyl arginine deiminase 1)
- PERP (p53 apoptosis effector related to PMP22)
- PKP3 (plakophilin 3)
- PRR15 (proline rich 15)
- PRR15L (proline rich 15 like)
- PRSS22 (serine protease 22)
- PSCA (prostate stem cell antigen)
- RAET1L (retinoic acid early transcript 1L)
- RHOD (ras homolog family member D)
- RIPK4 (receptor interacting serine/threonine kinase 4)
- S100A14 (S100 calcium binding protein A14)
- S100A2 (S100 calcium binding protein A2)
- SCEL (sciellin)
- SCNN1A (sodium channel epithelial 1 subunit alpha)
- SDC1 (syndecan 1)
- SDR16C5 (short chain dehydrogenase/reductase family 16C member 5)
- SERPINB3 (serpin family B member 3)
- SERPINB5 (serpin family B member 5)
- SFN (stratifin)
- SLC6A14 (solute carrier family 6 member 14)
- SOWAHB (sosondowah ankyrin repeat domain family member B)
- SPDEF (SAM pointed domain containing ETS transcription factor)
- SYT8 (synaptotagmin 8)
- TACSTD2 (tumor associated calcium signal transducer 2)
- TFF1 (trefoil factor 1)
- TMEM184A (transmembrane protein 184A)
- TNS4 (tensin 4)
- TRIM29 (tripartite motif containing 29)
- TRIM31 (tripartite motif containing 31)
- TSPAN1 (tetraspanin 1)
- UGT1A6 (UDP glucuronosyltransferase family 1 member A6)
- VGLL1 (vestigial like family member 1)
